Phenotype: Thick cerebral cortex
Species: Homo sapiens
Database: Human Phenotype Ontology gene annotations
Identifier: HP:0006891
Parent terms: is a Abnormal cerebral cortex morphology

Genes with this phenotype in their diseases (12):
- NIPA2 (NIPA magnesium transporter 2): 15q11.2 microdeletion syndrome (ORPHA:261183, frequent)
- TBC1D24 (TBC1 domain family member 24): Myoclonic epilepsy of infancy (ORPHA:86909, frequent)
- RELN (reelin): Norman-Roberts syndrome (OMIM:257320)
- ATP6V0A2 (ATPase H+ transporting V0 subunit a2): Wrinkly skin syndrome (ORPHA:2834, very frequent); Autosomal recessive cutis laxa type 2, classic type (ORPHA:357074, very frequent)
- CPLX1 (complexin 1): Myoclonic epilepsy of infancy (ORPHA:86909, frequent)
- ATP6V1E1 (ATPase H+ transporting V1 subunit E1): Autosomal recessive cutis laxa type 2, classic type (ORPHA:357074, very frequent)
- SCN8A (sodium voltage-gated channel alpha subunit 8): Myoclonic epilepsy of infancy (ORPHA:86909, frequent)
- PAFAH1B1 (platelet activating factor acetylhydrolase 1b regulatory subunit 1): Lissencephaly due to LIS1 mutation (ORPHA:95232, very frequent)
- APC2 (APC regulator of Wnt signaling pathway 2): cortical dysplasia, complex, with other brain malformations 10 (OMIM:618677)
- ATP6V1A (ATPase H+ transporting V1 subunit A): Autosomal recessive cutis laxa type 2, classic type (ORPHA:357074, very frequent)
- NIPA1 (NIPA magnesium transporter 1): 15q11.2 microdeletion syndrome (ORPHA:261183, frequent)
- TUBG1 (tubulin gamma 1): 15q11.2 microdeletion syndrome (ORPHA:261183, frequent)
